Organism: Homo sapiens
Source: Enrichr library DisGeNET
Set type: genes associated with a disease
Resource: https://www.disgenet.org

Genes (118):
- ITM2B (integral membrane protein 2B)
- LAMB1 (laminin subunit beta 1)
- ACE (angiotensin I converting enzyme)
- JPH3 (junctophilin 3)
- SLC20A2 (solute carrier family 20 member 2)
- TRIOBP (TRIO and F-actin binding protein)
- ARX (aristaless related homeobox)
- GPHN (gephyrin)
- SLC6A3 (solute carrier family 6 member 3)
- BMP2 (bone morphogenetic protein 2)
- CTSD (cathepsin D)
- TH (tyrosine hydroxylase)
- WWOX (WW domain containing oxidoreductase)
- COA7 (cytochrome c oxidase assembly factor 7)
- C9orf72 (C9orf72-SMCR8 complex subunit)
- GCH1 (GTP cyclohydrolase 1)
- GJC2 (gap junction protein gamma 2)
- NTS (neurotensin)
- ATXN2 (ataxin 2)
- DCTN1 (dynactin subunit 1)
- FGB (fibrinogen beta chain)
- BRAP (BRCA1 associated protein)
- GLI2 (GLI family zinc finger 2)
- FGA (fibrinogen alpha chain)
- SOD1 (superoxide dismutase 1)
- FMR1 (fragile X messenger ribonucleoprotein 1)
- SREBF1 (sterol regulatory element binding transcription factor 1)
- DRD2 (dopamine receptor D2)
- RNU4ATAC (RNA, U4atac small nuclear)
- LDHA (lactate dehydrogenase A)
- FGFR1 (fibroblast growth factor receptor 1)
- PRKN (parkin RBR E3 ubiquitin protein ligase)
- ADAR (adenosine deaminase RNA specific)
- POLG (DNA polymerase gamma, catalytic subunit)
- RYR1 (ryanodine receptor 1)
- TNC (tenascin C)
- DHCR24 (24-dehydrocholesterol reductase)
- TBP (TATA-box binding protein)
- PDGFB (platelet derived growth factor subunit B)
- ACTC1 (actin alpha cardiac muscle 1)
- SNCA (synuclein alpha)
- HTR2C (5-hydroxytryptamine receptor 2C)
- LHX3 (LIM homeobox 3)
- PSEN1 (presenilin 1)
- FN1 (fibronectin 1)
- CRYAB (crystallin alpha B)
- CD36 (CD36 molecule (CD36 blood group))
- PTS (6-pyruvoyltetrahydropterin synthase)
- TERF1 (telomeric repeat binding factor 1)
- PLA2G6 (phospholipase A2 group VI)
- GCDH (glutaryl-CoA dehydrogenase)
- SMPD1 (sphingomyelin phosphodiesterase 1)
- PLN (phospholamban)
- FTL (ferritin light chain)
- COASY (Coenzyme A synthase)
- APOE (apolipoprotein E)
- HTRA1 (HtrA serine peptidase 1)
- PINK1 (PTEN induced kinase 1)
- KCNA1 (potassium voltage-gated channel subfamily A member 1)
- CDH23 (cadherin related 23)
- KRAS (KRas proto-oncogene, GTPase)
- CCDC62 (coiled-coil domain containing 62)
- HTT (huntingtin)
- CYP2D6 (cytochrome P450 family 2 subfamily D member 6 (gene/pseudogene))
- SNCAIP (synuclein alpha interacting protein)
- GBA1 (glucosylceramidase beta 1)
- ATP13A2 (ATPase cation transporting 13A2)
- LRRK2 (leucine rich repeat kinase 2)
- ERBB2 (erb-b2 receptor tyrosine kinase 2)
- DNAJC13 (DnaJ heat shock protein family (Hsp40) member C13)
- ELN (elastin)
- GLRB (glycine receptor beta)
- ATXN3 (ataxin 3)
- WDR45 (WD repeat domain 45)
- PANK2 (pantothenate kinase 2)
- SYNJ1 (synaptojanin 1)
- PDGFRB (platelet derived growth factor receptor beta)
- TNNT1 (troponin T1, slow skeletal type)
- CSF1R (colony stimulating factor 1 receptor)
- BCL9L (BCL9 like)
- PTHLH (parathyroid hormone like hormone)
- FSCN1 (fascin actin-bundling protein 1)
- NOS3 (nitric oxide synthase 3)
- BRAT1 (BRCA1 associated ATM activator 1)
- HTR2A (5-hydroxytryptamine receptor 2A)
- NPY (neuropeptide Y)
- ADM (adrenomedullin)
- FBXO7 (F-box protein 7)
- ITGB3 (integrin subunit beta 3)
- SELENON (selenoprotein N)
- ABCA12 (ATP binding cassette subfamily A member 12)
- PRNP (prion protein (Kanno blood group))
- GLRA1 (glycine receptor alpha 1)
- PARK7 (Parkinsonism associated deglycase)
- LMNB1 (lamin B1)
- NR4A2 (nuclear receptor subfamily 4 group A member 2)
- MAPT (microtubule associated protein tau)
- ATM (ATM serine/threonine kinase)
- ITGB1 (integrin subunit beta 1)
- FGG (fibrinogen gamma chain)
- SPR (sepiapterin reductase)
- ATP2B2 (ATPase plasma membrane Ca2+ transporting 2)
- SLC6A5 (solute carrier family 6 member 5)
- MECP2 (methyl-CpG binding protein 2)
- SLC19A3 (solute carrier family 19 member 3)
- FRRS1L (ferric chelate reductase 1 like)
- PRKG1 (protein kinase cGMP-dependent 1)
- INPP5K (inositol polyphosphate-5-phosphatase K)
- AGTR1 (angiotensin II receptor type 1)
- TAFAZZIN (tafazzin, phospholipid-lysophospholipid transacylase)
- SLC30A10 (solute carrier family 30 member 10)
- DMD (dystrophin)
- LMNA (lamin A/C)
- DNAJC6 (DnaJ heat shock protein family (Hsp40) member C6)
- GLUL (glutamate-ammonia ligase)
- SIL1 (SIL1 nucleotide exchange factor)
- PDE8B (phosphodiesterase 8B)
- CHMP2B (charged multivesicular body protein 2B)

Set: Muscle Rigidity
